Set: PMC4816882-iups-120-219.nxml--CGGBP1-interacting Protein CGGBP1
Species: Homo sapiens
Database: Enrichr library Rummagene transcription factors
Study: PMC4816882
Set type: gene sets mined from supplementary tables of open-access papers
Resource: https://rummagene.com/

Genes (22):
ACAD11 AEBP1 CGGBP1 DDIT3 ELAVL1 FAM124A GLRX3 HMGN1 MAGI3 MAP4K4 MRM1 NFIX POT1 REL RPL9 SDCBP SPIN1 STMN2 SUV39H2 TYRO3 UBA5 UBC
